Organism: Homo sapiens
Source: Harmonizome dataset COSMIC Cell Line Gene CNV Profiles
Set type: cell line
Association: gene-cell line associations by copy number variation of gene across cell lines
Measurement: copy number variation by microarray

Low copy number (8):
- NR3C2 (nuclear receptor subfamily 3 group C member 2)
- MIR876 (microRNA 876)
- MIR873 (microRNA 873)
- AMY2A (amylase alpha 2A)
- AMY1A (amylase alpha 1A)
- LINGO2 (leucine rich repeat and Ig domain containing 2)
- CFHR3 (complement factor H related 3)
- CFHR1 (complement factor H related 1)

Gene list: CHSA0108
cell line derived from -666 (Catalogue of Somatic Mutations In Cancer)
